Organism: Homo sapiens
Source: Harmonizome dataset HMDB Metabolites of Enzymes
Set type: metabolite
Association: protein-metabolite associations by manual literature curation
Measurement: association by literature curation

Genes (34):
- LPL (lipoprotein lipase)
- APOA4 (apolipoprotein A4)
- PLB1 (phospholipase B1)
- MOGAT1 (monoacylglycerol O-acyltransferase 1)
- LIPA (lipase A, lysosomal acid type)
- MOGAT3 (monoacylglycerol O-acyltransferase 3)
- MTTP (microsomal triglyceride transfer protein)
- P4HB (prolyl 4-hydroxylase subunit beta)
- PNLIPRP2 (pancreatic lipase related protein 2 (gene/pseudogene))
- CPT2 (carnitine palmitoyltransferase 2)
- CEL (carboxyl ester lipase)
- CES1 (carboxylesterase 1)
- PNLIP (pancreatic lipase)
- LIPC (lipase C, hepatic type)
- APOC3 (apolipoprotein C3)
- APOA1 (apolipoprotein A1)
- LIPE (lipase E, hormone sensitive type)
- CPT1A (carnitine palmitoyltransferase 1A)
- APOB (apolipoprotein B)
- LIPG (lipase G, endothelial type)
- APOA5 (apolipoprotein A5)
- CPT1B (carnitine palmitoyltransferase 1B)
- MGLL (monoglyceride lipase)
- CD36 (CD36 molecule (CD36 blood group))
- PNLIPRP1 (pancreatic lipase related protein 1)
- PNPLA3 (patatin like domain 3, 1-acylglycerol-3-phosphate O-acyltransferase)
- MOGAT2 (monoacylglycerol O-acyltransferase 2)
- LIPF (lipase F, gastric type)
- APOE (apolipoprotein E)
- DGAT2 (diacylglycerol O-acyltransferase 2)
- SLC27A1 (solute carrier family 27 member 1)
- PNPLA4 (patatin like domain 4, phospholipase and triacylglycerol lipase)
- CETP (cholesteryl ester transfer protein)
- DGAT1 (diacylglycerol O-acyltransferase 1)

Gene set: TG(16:1(9Z)/18:3(6Z,9Z,12Z)/18:2(9Z,12Z))
Link: http://www.hmdb.ca/metabolites/HMDB48772
